Organism: Caenorhabditis elegans
Source: GTRD 18.06 (part 3 of 3)
Method: at least one ChIP-seq meta-cluster of the factor in the promoter, -1000 to +100 bp from the transcription start site

Bound genes, continued:
F40F4.7, hxk-1, rpn-7, F14B4.4, aip-1, C42D8.t1, mir-38, ipla-3, R11F4.1, ppgn-1, tbcd-1, mesp-1, simr-1, F54H5.9, Y65A5A.t2, ZC13.1, F28F9.10, F47G4.13, C08F8.13, atg-13, F39B2.3, Y82E9BR.27, ent-6, C05D2.12, xbp-1,
ZK20.8, B0336.12, unc-38, 21ur-12080, ahcy-1, F44E2.4, stt-3, T04C12.21, bir-1, C35C5.13, tre-1, tom-1, F15G9.t2, T20B3.1, T18D3.1, pbrm-1, Y53G8AM.8, Y75B12B.16, T28D6.13, C53D5.5, Y53G8AR.6, Y54E5A.5, twk-2, rps-28, Y54F10AM.12,
exos-2, F08G2.4, T21G5.7, C34F11.17, T01C1.9, cert-1, mtg-1, T22B2.9, C06G1.t3, prp-18, brc-1, metl-1, klp-20, Y25C1A.t2, Y110A7A.24, F26F12.10, ddx-23, F17C8.12, K02C4.7, Y43F8B.23, tads-1, lido-7, epg-5, did-2, 21ur-6877,
F47B3.9, F32B4.t1, sem-5, rbd-1, fmo-3, vang-1, 21ur-4851, memb-2, D1046.16, 21ur-6661, rom-4, T24B8.7, larp-5, 21ur-2987, F13D11.12, ZK795.3, F39H11.1, F54A3.6, cpr-9, btb-14, 21ur-15174, mir-55, C10G8.9, C36F7.10, zip-10,
21ur-7544, txt-13, C13B4.5, F55A4.12, R106.8, ben-1, ZC443.8, W10C8.12, ampd-1, F09E5.3, Y73B6BL.29, mif-1, C03B1.16, 21ur-14347, 21ur-14023, W07E11.7, linc-108, mvk-1, hira-1, smu-1, cyn-7, T19B4.8, taf-12, ZK688.5, F13D11.17,
cdk-5, Y66D12A.3, clik-1, C17E4.17, cyn-11, F44A6.4, bet-2, K09E9.8, wdr-5.1, chtb-3, C37H5.5, viln-1, tin-9.1, nmad-1, Y105E8A.20, Y66D12A.24, T07D3.12, pcca-1, pus-1, rnr-1, ZC404.17, mir-8192, iff-1, Y41E3.459, ZK1127.5,
ZK622.4, C55A6.12, sdz-35, mcm-10, sup-39, F52H2.t1, F21D5.4, dnj-11, F47G4.9, Y53G8B.2, lido-13, Y41C4A.17, T25G3.1, let-99, tag-322, 21ur-6438, ubc-7, Y50D4C.5, T08G5.11, 21ur-5389, srlf-7, polk-1, K08H10.14, C26F1.14, F56H9.2,
21ur-3359, F58F9.1, C33A11.2, tbx-2, lntl-1, C18B2.5, flp-23, R05G9.4, F07F6.8, VF23B12L.1, vha-19, C12C8.5, rha-1, nono-1, K11H12.t1, 21ur-10279, 21ur-2546, unc-85, hil-7, lys-4, linc-44, B0350.73, H37A05.6, E01A2.9, pho-11,
C48D1.12, eco-1, sftd-3, 21ur-8491, ZC412.12, T21B4.t1, T14B4.3, M79.11, mec-6, Y25C1A.t1, strt-10, M02F4.t2, pqn-51, F27D4.7, 21ur-10851, dod-21, 21ur-192, F08B12.7, F52H3.6, K04D7.17, Y105C5A.1272, C40H5.13, EGAP1.4, 21ur-13665, mrpl-1,
T15B12.t1, C50F2.1, ppfr-1, coel-1, lrpr-1, ZK1067.t1, adr-1, W01D2.9, vbh-1, acs-21, T22D1.19, K04C2.11, lec-4, W02G9.t2, T04C9.11, R04F11.11, ngat-1, mir-77, 21ur-70, T14B4.17, rbbp-5, R05F9.14, C33A12.3, Y71F9B.6, 21ur-12492,
C25F6.1, F42H10.13, F13H6.18, F43C11.14, W05H9.4, T19B4.5, 21ur-13444, arx-7, 21ur-6072, fars-3, nhr-69, ostd-1, C05C10.2, cey-4, ZK973.15, fbxl-2, sas-5, ZK994.t2, fnta-1, D2096.7, msh-5, slc-30A5, kynu-1, Y76B12C.6, rad-23,
mei-1, C27H5.2, W06H8.14, C04A2.11, Y41C4A.9, oac-14, B0495.5, nas-10, cul-1, elt-1, ZC412.5, F13C5.1, F41D9.t2, nex-2, Y4C6B.t1, eif-2Bbeta, mrpl-20, JC8.17, nstp-2, rsp-6, mir-253, 21ur-10615, sma-3, 21ur-12386, rsy-1,
kbp-5, mrpl-17, ccch-3, C05G5.7, pqn-70, F52B5.7, nhr-64, F49C5.t3, 21ur-3741, strl-1, mir-42, R01H5.t1, mics-1, F59A6.11, F44D12.17, gsox-1, 21ur-1359, F58D5.t1, F27C1.4, ceh-2, thoc-7, txbp-3, Y55F3BR.11, R160.11, B0041.9,
stip-1, R151.12, C34F11.16, K08A8.20, Y55F3BR.1, 21ur-6279, ucr-2.2, ufbp-1, Y73C8B.1, C07H6.16, mans-1, chaf-1, 21ur-9318, C16E9.15, sym-3, F42D1.7, vamp-7, tts-1, sur-2, Y38E10A.30, LLC1.120, M28.13, M01G5.1, mfsd-8.1, F01D5.14,
K02B9.10, linc-81, F47D12.9, hcp-1, F47B8.3, 21ur-7760, K04F10.7, ant-1.1, Y58A7A.5, ZK816.8, D1086.12, F12F6.14, Y37F4.10, cdk-8, W01H2.7, cyn-3, D2023.16, C24G6.12, snx-1, cpna-5, snu-66, 21ur-2924, T03E6.13, pat-10, trap-1,
21ur-12468, F39C12.1, hsp-3, C25D7.18, H12I19.115, Y55F3BR.t1, C24D10.4, kola-4, T26C11.4, rps-23, 21ur-12120, 21ur-150, Y37A1B.337, R07B5.11, nifk-1, Y65B4A.8, K11H3.11, F59C6.18, alh-8, Y59E9AL.36, H01G02.7, ttc-36, timm-17B.1, ceh-27, madf-10,
argn-1, F53H2.3, fbxa-13, osta-3, plp-1, B0284.3, 21ur-14317, K07C5.13, nduv-3, C05B10.19, T03G6.t1, fust-1, rfgp-1, K07A1.19, taf-10, copb-2, acly-1, T12G3.9, tftc-1, Y73B6BL.283, avr-14, C14B9.13, T04D3.t2, 21ur-9102, cav-2,
kgb-1, Y92H12BR.3, 21ur-11359, T28B11.20, zyg-9, 21ur-13403, ins-39, ned-8, 21ur-8870, nkb-3, fbxa-63, cgp-1, unc-4, C10C6.8, F58G1.11, Y45F10D.7, C46C2.8, tsp-7, gcn-1, R10E4.1, eif-3.I, ZK809.12, toc-1, W06B11.8, tam-1,
C28G1.9, clic-1, rft-2, lin-12, sqv-6, rpt-2, 21ur-1796, thum-1, mrp-2, rpl-10a, Y111B2A.25, smc-5, B0491.6, lnp-1, T09F5.4, icd-2, baf-1, nkat-3, F43C11.6, vab-23, B0348.10, D2092.13, Y38C1AA.16, cdk-2, W01D2.3,
nac-3, F01G12.10, mgrn-1, C26C6.13, Y51H7BR.9, sas-6, F56C9.10, snr-5, F47C8.7, C56A3.4, Y49E10.32, ZK287.12, T25D3.8, rde-4, asp-12, C48C5.t1, F26F4.9, C26F1.13, swsn-6, B0303.4, cld-1, 21ur-2153, unc-16, 21ur-14492, T19D7.11,
gldi-7, C31H2.10, mir-60, com-1, mir-41, crh-1, 21ur-10332, ubc-9, cct-2, mrps-10, 21ur-12264, mrt-2, ymel-1, K07E8.7, rbm-5, cmt-1, ZK1320.9, ZK593.13, dyn-1, dnj-25, sdc-2, 21ur-12748, 21ur-15263, F13D11.9, ZK970.11,
B0212.t1, nhr-66, spr-4, F42G4.9, nol-10, hrde-4, vwa-8, 21ur-5528, ZK632.15, K01A11.6, Y76B12C.4, W04A8.2, K10C3.10, arl-8, Y110A7A.23, Y105C5A.1268, epg-2, hsp-16.2, mlc-5, K09E9.1, Y55B1AR.2, M03C11.3, F57B1.5, vps-39, F42A10.t1,
Y43F8B.12, mir-2218.1, R04E5.t6, 21ur-7269, cpsf-4, nrde-4, nduf-6, sls-2.1, ZK622.1, C16B8.9, T04C12.22, atg-4.1, K12H4.5, angl-1, sptf-1, cars-1, K02D7.t1, F38E11.9, mes-6, ska-1, ZC410.9, D1046.11, F37C4.4, C09F5.1, 21ur-15062,
lipl-2, W05B5.1, ras-1, ceh-38, W04D2.13, dhs-2, rbmx-2, riok-2, C34C12.2, C35B8.3, F02D10.14, 21ur-14724, acs-19, Y73F8A.1165, F48G7.4, shk-1, spop-1, ani-1, gstk-2, D2024.4, mca-3, sma-10, K02A4.9, F09D5.8, C09B7.2,
21ur-8209, tmem-132, toca-1, glo-4, Y47D3A.31, arx-4, nlp-15, C13F10.7, M01F1.4, ndrr-2, set-26, F13G3.10, C14C10.8, F08B6.7, pqn-39, K07C10.2, iff-2, 21ur-8596, dcaf-1, 21ur-14906, ddp-1, C31C9.7, K01A12.t2, 21ur-1207, C53C7.t1,
phf-34, T23F2.10, H10D18.1, C24G6.10, R04D3.t3, chch-3, piga-1, C47G2.3, rad-54.L, gfi-3, nuo-6, F42A10.11, sox-3, nspf-1, B0001.4, miz-1, H35N09.2, B0035.3, serp-1.2, F29G9.10, unc-94, 21ur-3128, F46F2.12, C34E11.14, W04D2.4,
Y32G9A.2, 21ur-13936, Y22D7AL.17, 21ur-7304, Y65B4BR.10, ccz-1, 21ur-8702, unc-31, Y71F9AL.19, F54E4.5, F22F1.6, H04M03.12, ttll-4, 21ur-8660, 21ur-10627, B0228.t1, F35A5.8, sptl-3, fbxa-37, apc-2, F54E4.13, T01B4.t1, let-711, 21ur-14618, F49D11.t2,
K01A6.13, F47B7.2, 21ur-6749, M04F3.5, K02A4.4, K02A11.6, R04A9.3, nduc-2, prp-8, F40E12.1, ZK675.6, tbc-20, 21ur-12807, hrpu-1, somi-1, sid-5, 21ur-4044, C52G5.t1, C27D11.2, hid-1, dohh-1, asp-1, rab-18, F53E10.1, Y39A3CL.4,
rab-1, F10G7.9, F26E4.14, 21ur-9313, prdh-1, F35F10.1, T23F1.9, mpz-5, gid-7, srpr-2.1, C14B9.15, dnj-19, F30A10.16, Y53F4B.45, R05H11.2, C55C3.72, glit-1, C56G2.18, F57F5.7, fln-1, C36E6.2, jun-1, linc-133, pqn-27, M01H9.3,
C13G3.6, tag-65, cnk-1, F40H3.16, plk-1, Y71F9AM.7, B0303.7, pes-9, mask-1, hmg-6, cup-5, Y97E10C.1, ZC416.2, Y53G8B.t4, clec-78, F54C4.4, Y82E9BR.19, nhr-67, F36D4.11, 21ur-14051, T04C12.18, nhr-25, Y49E10.16, unc-120, ndab-1,
C26F1.1, 21ur-865, K07D4.2, esyt-2, nra-4, K09A9.6, hmg-4, ccnk-1, C04C11.20, mrps-12, C53C7.t2, elmd-1, C42D4.18, myrf-2, nhr-94, F22F1.3, F08G2.11, ZK795.2, lin-45, R10E8.8, trap-2, arf-5, haf-3, ZC328.5, rps-19,
trxr-1, npp-22, C49F8.5, F27C1.2, F53B3.12, smy-3, R01E6.10, fbxb-58, 21ur-10524, C45G9.11, prp-40, Y24F12A.1, 21ur-2745, mrg-1, linc-78, lis-1, C09E7.7, nduf-11, denn-4, F55A4.11, 21ur-2427, 21ur-11680, cts-1, T16G1.18, T19A6.1,
K03B8.t1, peb-1, C15C7.12, Y43F4A.t1, rgs-6, WBGene00007069, rte-4, 21ur-2888, madd-3, C36B1.16, 21ur-3045, F31F7.2, lin-9, snf-12, ZK1236.5, rpl-27A, F52E10.7, 21ur-356, ule-5, mrpl-16, D1054.18, 21ur-4553, Y57E12AL.6, tnt-2, Y54G9A.17,
ept-1, mdf-2, cox-14, hach-1, lim-4, pix-1, B0001.3, Y18D10A.3, B0285.3, fbxa-33, 21ur-12090, 21ur-8158, alg-1, 21ur-12960, linc-91, akt-2, H06A10.3, 21ur-8949, hgrs-1, C16D9.12, bbs-9, Y111B2A.34, rheb-1, Y5F2A.3, 21ur-13274,
W09B6.4, M60.4, thoc-3, dhhc-7, cyp-34A8, Y40B1B.7, sup-1, C02B4.13, rskd-1, 21ur-7722, pde-1, M79.5, C06A6.14, B0478.24, ZK643.2, ZC477.4, 21ur-7936, slc-25A32, T22F3.2, Y39A3CL.3, F35G12.7, prmt-9, ndua-2, 21ur-8851, rbm-42,
frm-3, linc-60, etfb-1, rpl-37A, gei-8, 21ur-3824, phb-2, 21ur-7600, cku-80, 21ur-2762, C38C6.9, Y119C1A.1, vdac-1, 21ur-97, M163.20, acdh-2, rpl-35, H14E04.2, 21ur-1261, WBGene00019359, K02A4.t2, par-3, 21ur-13644, 21ur-9682, let-70,
bcf-1, tir-1, ZK484.9, klp-13, nipi-3, F54D12.15, dnj-1, Y38F2AR.16, Y57G11C.22, vps-50, got-1.2, F33C8.8, H09I01.2, C29E6.17, dxbp-1, B0250.19, K02B9.7, F11A10.5, sup-36, C33B4.4, F01E11.12, Y55F3BR.17, C06A5.3, linc-84, glr-1,
C17H12.32, 21ur-2764, csb-1, dbt-1, Y39G8B.2, C14A11.5, rbr-2, WBGene00019083, lin-10, F57F5.t1, gstk-1, srh-267, Y111B2A.32, rpl-13, pen-2, D1046.t1, 21ur-15030, algn-6, B0432.10, F42F12.14, tag-52, mca-2, rpn-6.1, pfd-6, eea-1,
Y92H12A.t1, C32C4.4, yif-1, nbet-1, nud-1, T06H11.t2, Y57G11C.1146, 21ur-3950, eelo-1, ergo-1, ets-5, idhg-2, ZK899.1, best-23, Y37E11AL.3, F49E10.12, fkh-7, Y58A7A.3, F45B8.15, D2030.2, F09B9.8, pfkb-1.2, K08E4.12, T28B4.14, F36D4.5,
F53B3.10, 21ur-6651, 21ur-12279, F22B3.18, mex-1, rbm-12, K03H1.7, K11H3.9, pph-4.2, 21ur-6245, R107.5, ZK1098.3, clp-4, jkk-1, D1069.3, R11E3.19, otub-1, ivns-1, eif-3.D, 21ur-573, T03F7.10, Y105C5A.1274, Y39G10AR.24, C44B7.15, npp-25,
F01D5.12, cyn-5, plrg-1, rbm-39, mel-26, rmd-2, impt-1, R04F11.2, dif-1, F54D10.5, C02C6.13, cav-1, ssup-72, fbxa-145, W09D6.10, egl-5, Y65A5A.t3, F11H8.t1, R02D5.1, F22H10.3, R11.t3, C05G5.1, F38E11.25, T28D9.11, Y106G6H.16,
C06A6.2, rbg-1, Y55F3AM.9, Y17G7B.18, phip-1, 21ur-10547, fbxa-55, F48A11.4, snrp-3, linc-126, F21C10.3, pycr-4, nos-3, D1053.2, rpl-23A.2, tiar-1, R04B3.7, F41H10.36, rde-3, nurf-1, Y54G2A.66, cyp-33C7, B0457.18, M163.12, ggtb-1,
ric-7, Y39B6A.3, R04F11.7, wdr-5.2, ipla-7, usp-4, ceh-24, 21ur-15589, ppm-2, gbh-1, F56D2.2, cuc-1, tin-9.2, 21ur-13861, ppfr-2, cdc-42, del-5, mek-1, ZK994.7, pcaf-1, Y52B11A.10, T04C10.7, 21ur-62, F32B4.12, F56B3.11,
C09H10.11, C39F7.5, mir-35, abhd-12, R53.9, T06A1.6, unc-119, 21ur-15008, C17E4.10, sas-4, cnnm-2, 21ur-6721, cec-1, snf-11, M18.12, dph-2, sike-1, tmed-10, ets-4, mir-124, rplp-0, lin-42, F19D8.9, Y54G11A.17, Y119D3B.12,
C04A11.t1, C34D4.4, pifk-1B, lmd-3, C55A6.1, rga-1, cids-2, nsph-1.2, ZK484.6, linc-53, T26C11.10, unc-59, popl-1, jhdm-1, C37A2.t1, F47B7.10, C26E6.13, meic-1, car-1, F33G12.9, T10B10.4, K08F11.6, ddx-17, R13H4.2, Y7A9D.64,
arx-6, ssb-1, snrp-40.1, sls-2.2, C54G4.7, gna-1, K10C3.5, C39E9.12, C06A1.9, C10G11.17, F18G5.6, gob-1, rte-1, 21ur-12138, 21ur-14218, 21ur-3147, H38K22.8, tdp-1, C35E7.4, F28C6.11, F59D12.11, bub-3, scyl-1, T11F1.10, scpr-1,
air-2, nhr-8, F54D5.21, 21ur-8446, F15G9.t1, ast-1, 21ur-6349, kin-20, T23G11.12, bud-31, arrd-18, F56G4.6, clec-126, R07E5.7, gale-1, chp-1, wshc-2, btf-1, acl-1, rpl-26, Y54E10A.10, 21ur-11712, srw-6, Y50D4C.10, rde-8,
spgt-1, dhs-13, sys-1, R07E5.16, mig-22, F55F10.1, F25H2.15, F46C5.6, gid-8, pcmd-1, K08B12.6, pxd-1, F08F8.10, C43G2.t1, ZK721.6, cpx-1, F55D10.7, K02A6.3, ceh-20, sdz-1, ZK682.9, rsr-2, Y53C12B.8, F22F1.t7, E01G4.7,
emb-27, R01B10.7, pck-1, T09B4.2, 21ur-6053, 21ur-13576, T22B7.7, snu-13, clec-104, efl-1, ZK816.9, mob-3, ndk-1, K10C3.13, 21ur-4225, aprt-1, T26H10.5, glp-4, T09A5.16, egl-13, T05C7.3, Y71G12B.35, tat-1, znf-782, aat-3,
F13H8.13, 21ur-2397, rnf-1, ostb-1, hpr-9, abhd-11.2, daf-1, exoc-8, mab-20, bub-1, 21ur-5333, pir-1, cdr-6, F29C4.9, scav-3, mrps-23, W02B3.3, K03H1.13, ZK593.14, kcmf-1, tbc-14, nuo-1, tbg-1, dhhc-4, 21ur-1581,
F49E10.20, pgal-1, K08F9.1, 21ur-12496, fbxa-124, C04G6.12, C13G3.8, Y57E12AL.1, sws-1, lact-9, F10E7.5, cdc-73, sptf-3, T21B10.4, 21ur-12408, 21ur-1758, haf-7, C01C4.5, nape-1, F20H11.4, uggt-1, daf-15, bre-4, ufc-1, pkg-2,
hpo-29, vha-15, M02F4.t1, act-1, T20F7.1, ZK1128.9, Y39E4B.6, 21ur-9621, hlh-1, sdn-1, F59A7.8, Y67A10A.14, spdl-1, acs-2, mes-2, pag-3, npp-5, C25F6.11, zipt-1, mir-2213, ZK563.t1, cic-1, 21ur-12794, ckb-4, hacd-1,
C25A1.16, ZK909.3, F44B9.11, K04D7.8, C26E6.14, ccdc-47, unc-89, F32D8.5, lin-53, Y105C5B.19, srh-2, F42D1.5, taf-4, C15F1.15, rde-2, let-754, F54E4.17, T01H3.3, mir-72, fmo-2, lsm-5, swsn-7, W02B3.8, T26A8.4, gid-2,
F10C2.12, gex-4, ecps-1, chup-1, Y54G2A.t5, tsp-21, set-4, 21ur-11966, unc-37, M18.6, top-2, ZC434.4, fbxc-19, cash-1, nhr-49, W05H7.1, app-1, mes-4, F32H2.10, K07A9.5, ztf-3, mir-37, T13H2.9, F54D8.6, C09G5.7,
F46G10.1, 21ur-1908, T27A1.1, Y37F4.6, F59C12.t2, ghi-1, T14G11.1, C17G1.14, bath-10, spe-48, F41D9.t3, Y53C10A.18, 21ur-12848, M04B2.12, taf-11.3, rnp-2, K08E7.11, symk-1, Y47D3A.35, dli-1, 21ur-6581, H10D18.6, fat-4, R08C7.12, sup-6,
ajm-1, tfg-1, F44E7.17, rpn-3, Y82E9BR.30, F22F7.7, F20D12.12, nhr-135, F55B12.10, F10C1.t1, memb-1, lin-59, plpp-1.1, snf-1, F08G2.5, F12F6.11, 21ur-11326, let-391, C04A11.2, R10E11.5, chd-7, T28B4.t1, M117.11, Y15E3A.7, 21ur-10214,
Y24D9A.7, rplp-2.2, rpl-11.2, cpsf-2, pax-3, srr-10, C01A2.9, C26D10.3, C15C6.t1, K09A11.t1, 21ur-4011, C26D10.4, F38A1.8, K07C10.6, rpl-38, T06C12.16, F54F12.5, spc-1, C08B11.13, F16A11.7, Y38E10A.33, R07E4.3, dml-1, gbh-2, ubc-19,
unc-36, F54E4.10, B0250.5, B0361.13, cdk-1, F38B7.3, sptf-2, W03H9.2, wapl-1, K07E8.13, K09F6.10, R08D7.4, ints-2, epg-3, hxk-3, C07E3.9, zipt-11, F19C6.11, T05A12.7, phka-1, puf-9, Y17D7B.7, F42A9.8, ndua-1, ZK899.9,
Y53C10A.6, F22D6.14, C30C11.13, duxl-1, dog-1, Y38A10A.10, larp-1, cls-3, F25H8.13, T09A5.18, 21ur-3995, elo-6, mir-2207, 21ur-14870, cpi-2, F33C8.9, ZC455.t1, srdf-3, T12D8.5, F53H10.4, pcn-1, 21ur-1247, rsl-24D1, cah-4, 21ur-5535,
mcp-1, T06E8.2, daf-18, T24B8.22, cwf-19L2, srz-42, F28H6.7, CD4.11, T03F7.8, F56A8.10, DY3.11, tmem-131, nstp-10, 21ur-6098, unc-18, unc-14, egli-1, his-62, lpd-2, C49H3.14, C09H10.13, T24A11.8, pro-3, Y71A12B.12, lin-52,
C01B10.49, Y38E10A.t1, F42G8.16, F26F12.13, snn-1, sut-2, cfim-2, 21ur-11631, 21ur-14516, linc-7, F49E2.t1, bath-36, mir-80, coa-3, F58H1.3, marb-1, 21ur-9628, Y66D12A.t1, folt-1, F57A10.2, ZK867.8, dip-2, snpc-4, K11D2.4, fbxb-72,
F59H5.5, K02D10.3, K08A8.29, F29A7.6, Y50D4C.6, kcc-2, T11G6.3, F15B9.t1, W02H5.17, 21ur-13268, F29B9.11, Y17D7C.3, M02B7.2, Y105E8B.15, srw-63, F08G5.20, osta-2, F42C5.14, 21ur-1139, ergi-3, phf-10, 21ur-8859, linc-5, C47E8.4, F31D4.2,
K09H11.12, Y45G5AM.4, F56F3.13, rsp-3, 21ur-4841, C03A3.2, F13H10.6, dve-1, B0228.1, arrd-20, ZK686.2, mir-39, K08B12.9, ZK287.11, cap-2, mel-32, akap-1, R04D3.t2, 21ur-1757, 21ur-8766, B0280.22, dlc-1, D1007.22, tofu-5, gld-3,
vab-7, rpl-29, sox-2, tcer-1, Y47H9C.14, T20F10.2, prmt-1, mir-53, T14B1.1, ugt-49, malt-1, W05E10.5, str-101, F42F12.t1, hcp-3, C26C6.12, hda-6, lin-4, C15A11.10, F59F5.10, 21ur-13046, Y110A2AR.1, ZK1193.7, Y37E3.27, rpl-17,
snr-1, dpsm-1, Y47D3A.32, mrpl-18, aqp-10, 21ur-6515, ikb-1, C03H5.3, 21ur-10477, 21ur-220, unc-50, eef-2, nst-1, cdt-1, tag-273, vha-12, F52H2.14, srh-269, C06E1.12, C02D5.4, hmg-12, F59C6.17, F40B5.2, F44E2.8, cyn-4,
Y48G1C.8, fbxa-76, F23F1.5, F13G3.7, T16G1.9, Y48G1A.1, B0250.15, rpc-1, Y7A9D.63, F01G12.12, zipt-9, rpl-6, C06G1.11, 21ur-5640, F59F5.9, eif-2gamma, Y75B8A.19, C14B9.14, rpl-32, K08A8.9, mmcm-1, mrps-18A, F07A11.10, chmp-7, C18A3.20,
C52E12.9, C27F2.7, C34H3.16, T10B9.11, Y54G2A.64, gda-1, piki-1, C18A3.12, fars-1, Y49A3A.4, nubp-1, snx-3, nnt-1, 21ur-11063, 21ur-2966, hst-6, bop-1, ZK1321.5, Y56A3A.7, bpl-1, cebp-2, prp-19, C13B4.t1, erfa-1, ZK154.5,
srd-4, 21ur-6657, idha-1, amx-3, gen-1, F33H2.3, fbxa-134, col-72, 21ur-9245, 21ur-7991, B0395.3, Y34D9A.3, lfi-1, lhpp-1, rpl-30, C52E12.8, 21ur-5858, rps-9, C04C11.8, F20D1.13, 21ur-1867, ppm-1.A, sls-2.7, ech-5, mev-1,
immt-1, 21ur-3943, D2085.7, nhr-152, figl-1, C52E12.t3, swp-1, unc-30, K02A11.11, nhr-31, nta-1, plc-4, Y39B6A.37, tag-325, F37A8.1, epg-8, K02C4.2, K02A11.5, mir-52, T28D9.1, 21ur-5375, K02D10.4, pek-1, nuaf-7, glb-34,
F25D1.11, hsp-4, 21ur-10787, mrpl-15, tts-2, rpl-37.1, isp-1, E03H4.8, 21ur-11826, C56C10.15, R07B1.16, dib-1, emr-1, C39D10.1, ctnb-1, mcm-3, C16B8.t1, B0361.11, mir-800, T23E7.2, taf-7.2, pqn-42, anc-1, linc-76, tpan-1,
dap-1, mmad-1, M106.6, rpl-4, nhr-78, ipla-1, ctf-8, 21ur-14693, C07D8.6, tbc-1, 21ur-1817, F59C12.9, C43G2.25, gtf-2E2, F21F12.2, Y48B6A.18, nxt-1, sup-35, cytb-5.1, C48E7.1, Y38F2AL.8, tmem-184, nipa-1, F23C8.13, tipn-1,
his-67, 21ur-4913, eif-3.E, 21ur-12657, Y105C5A.13, Y37F4.t2, mir-8196.1, C04H4.3, T28B11.18, immp-1, apa-2, rsr-1, ztf-27, cyn-10, 21ur-2510, 21ur-6489, usp-46, rocf-1, F10E9.3, F32D8.14, mir-4929, F30F8.5, T11G6.4, hex-3, M163.13,
pals-22, teg-1, F09E10.10, mir-2218.2, Y4C6B.3, nep-26, Y55F3BR.6, C33G3.t2, F40F9.14, ooc-3, tag-294, hars-1, stl-1, fipr-17, F45E4.6, T01B10.10, Y54G11A.3, 21ur-15099, pygo-1, 21ur-15028, C14F11.15, C29F7.t2, icl-1, slr-2, sdhd-1,
Y92H12BM.1, Y48G8AL.17, C37H5.13, C54E4.10, F17H10.1, ttr-41, F39E9.10, zig-12, 21ur-12380, R01E6.18, old-1, ttx-1, F18H3.7, slc-28.2, Y39B6A.43, Y75B8A.41, sql-1, rpb-6, F54E4.14, F28H6.t1, cyp-33C9, Y108G3AL.9, tps-2, din-1, npp-3,
klo-1, aly-2, 21ur-3506, sup-17, Y37E11B.7, wdr-20, mtcu-2, F56F3.10, dpy-5, F58G6.7, asna-2, 21ur-11622, F26D11.16, W02H5.11, vps-28, mdh-2, F26C11.5, rtw-6, 21ur-6138, T22C1.5, F59C12.t3, 21ur-13480, phaf-1, F26F12.11, ptr-15,
smc-6, ran-3, F09E10.14, ZK829.7, srh-89, elks-1, Y73F8A.20, dhs-8, dur-1, gst-36, ddx-15, gdh-1, Y61A9LA.10, Y53F4B.39, mdl-1, 21ur-4091, 21ur-7329, sna-1, Y7A9D.66, C26E6.15, 21ur-1077, slc-25A42, F44E8.44, eas-1, Y38E10A.22,
tub-2, K02F3.2, pho-9, C09H10.5, Y71A12B.30, lin-24, unc-32, ret-1, C28G1.t4, K07C10.5, fbxc-23, B0285.t1, C14F11.t1, lep-2, lim-7, dot-1.1, 21ur-11542, C27C12.4, 21ur-3019, F53C3.6, F41D9.t1, H36N01.4, F22H10.2, 21ur-2674, F08G5.3,
ags-3, hpk-1, lam-1, eif-1, ccch-1, F54F2.13, C29F3.7, R12B2.12, C47D12.2, F17C8.10, C17G10.14, pptr-2, 21ur-863, T22B7.12, F49C12.12, npp-15, Y73A3A.2, K11G12.6, R12C12.7, T01B6.8, mir-40, Y38A10A.7, hrpa-1, rpl-41.2, Y54G2A.68,
thoc-5, farl-11, xpo-1, mrps-35, C28A5.t2, ZC412.3, T01C1.t1, mstr-1, F44B9.8, Y37A1B.332, tmed-1, Y56A3A.37, F54A3.10, ZK20.10, F37H8.6, lmn-1, oga-1, C41D11.3, clec-115, zip-12, grk-2, ife-2, dnj-29, kel-8, F54C9.14,
rga-5, C16H3.6, 21ur-14662, K02A11.9, T05G5.1, sax-2, F26G1.1, elt-2, ckk-1, Y38F2AR.14, mir-229, gpdh-2, coq-3, ubr-4, dnsn-1, R06F6.8, rpl-9, pqn-71, Y48G8AL.19, eftu-2, Y113G7A.13, C35C5.20, 21ur-7869, 21ur-10649, Y54G11A.2,
mir-354, 21ur-14951, nhr-256, 21ur-6358, Y41E3.7, rict-1, nmtn-1, 21ur-3285, T05A6.10, C02F5.10, K10H10.11, K09E9.3, nex-1, tag-353, 21ur-2296, T22A3.11, aakb-2, B0547.34, mog-7, F10C1.16, ints-4, wrt-3, ceh-8, frpr-14, ccm-3,
R10E11.9, C41G11.20, 21ur-12119, Y39A1A.22, nep-3, pph-5, glel-1, tbck-1, C16C2.10, vtip-1, lron-3, C18A3.14, rsa-2, nhr-134, 21ur-9710, C52B9.16, ZK1290.20, dpl-1, ego-2, lpd-7, Y48B6A.21, F17C11.15, M60.6, W03F9.2, F14F3.6,
F37B12.3, 21ur-6928, spp-1, F22B3.20, 21ur-2786, T07D4.5, K08F11.7, T22F3.10, C06E7.90, atgp-1, 21ur-941, trr-1, 21ur-15419, 21ur-8015, pbs-3, F54B11.9, cyp-31A1, pry-1, nmat-2, C45G9.2, pkhm-2, rme-1, lev-11, bgal-1, aqp-1,
ZK265.7, rpl-14, cox-10, pygl-1, aps-2, jtr-1, hda-1, K10D2.5, dhs-26, T14F9.19, F08G5.t1, cri-3, Y71A12B.18, col-167, gldi-4, gmn-1, ucr-2.1, mrps-7, R102.7, 21ur-3718, knl-2, flcn-1, grk-1, T26C11.t1, pelo-1,
T28B11.17, F53H1.3, 21ur-12705, mup-4, rps-11, cka-2, gars-1, mdf-1, cup-2, F46B6.15, M162.12, F40F8.11, htt-1, rpl-7, flp-9, C42D4.17, acox-1.1, 21ur-417, F46H5.5, T09A5.15, C04C11.5, F56A8.3, mob-1, algn-13, T27E4.1,
snr-2, pap-1, ubc-6, B0035.15, copa-1, cyp-33C6, F55G7.1, T06H11.18, C32F10.4, R06C1.8, san-1, spp-2, par-5, Y37A1B.336, F31E8.4, gpr-2, C38H2.4, ceh-43, mir-44, 21ur-1722, F37D6.8, ubxn-2, eif-2Balpha, F28B12.1, C17E4.18,
ubc-18, gcc-1, 21ur-8615, F22E5.9, C52E4.8, B0507.2, W04B5.5, dyf-3, F52C12.2, mom-1, F17E5.4, K06H7.2, rpt-1, fubl-2, Y37A1B.333, cdk-11.2, C08H9.16, Y119D3B.24, linc-103, jmjc-1, C29E4.15, exos-8, C49C3.8, 21ur-6396, szy-20,
T10H9.8, lgg-1, D2021.5, W05E10.12, ppk-3, F47E1.1, F28F8.t3, lec-1, H06I04.9, spp-5, nhr-133, C29E4.11, ari-1.1, K02A11.12, npp-19, attf-5, mab-9, F17C8.8, 21ur-15210, C27A7.5, CC8.2, K07C5.3, F22B7.t5, T09B4.8, F59A2.5,
ZC477.15, vkmt-1, C07E3.16, T21B4.18, gpr-158, mrpl-47, rps-15, C07A9.14, Y22D7AL.6, C37H5.16, C02C6.6, sam-4, F54G8.6, pinn-1, C49A9.10, F29C4.12, F43D2.9, ceh-45, fbxa-141, T05E7.1, 21ur-9639, 21ur-9475, 21ur-5209, kel-3, rec-1,
kbp-1, intk-1, R144.16, 21ur-13227, F59C6.15, M163.15, C01B10.48, Y54F10AL.1, dhs-11, rpoa-1, Y41D4B.4, pdi-2, his-3, 21ur-982, mir-48, C25F6.26, F58B4.10, csc-1, mir-8186.2, 21ur-11187, rfgp-2

Factor: nfya-1 (Nuclear transcription factor Y subunit nfya-1)
